Dipodomys gravipes: curated Gene Ontology annotations
Source: UniProt-GOA
Evidence codes: ISS sequence or structural similarity

mitochondrial inner membrane (cellular component, GO:0005743)
- MT-CYB (Cytochrome b): located in, ISS
